Seckel syndrome 4
Homo sapiens, Rat Genome Database disease ontology annotations

A Seckel syndrome that has material basis in homozygous mutation in the CENPJ gene on chromosome 13q12.

Identifier: DOID:0070010
Synonyms: SCKL4
Parent terms: is a Seckel syndrome; is a intellectual disability; is a microcephaly; is a Fetal Growth Retardation; is a Dwarfism
Evidence codes: IAGP association of genotype and phenotype; ISO sequence orthology

Genes annotated directly (1):
- CPAP (centrosome assembly and centriole elongation protein): IAGP from ClinVar; IAGP from OMIM; IAGP from ClinVar PMID:15793586; 5 more
